# multiple mitochondrial dysfunctions syndrome 3

Organism: Rattus norvegicus
Source: Alliance of Genome Resources disease annotations
Evidence codes: IEA electronic annotation

A multiple mitochondrial dysfunctions syndrome that is characterized by loss of previously acquired developmental milestones in the first months or years of life, and has material basis in autosomal recessive inheritance of homozygous mutation in the iron-sulfur cluster assembly factor IBA57 gene on chromosome 1q42.

Associated genes (1):
- Iba57 (iron-sulfur cluster assembly factor IBA57): implicated via orthology, IEA based on IBA57 (Hsa)

Identifier: DOID:0080135
Synonyms: IBA57 deficiency; MMDS3
Parent terms: is a autosomal recessive disease; is a multiple mitochondrial dysfunctions syndrome
